Organism: Homo sapiens
Source: Enrichr library Rare Diseases GeneRIF ARCHS4 Predictions
Set type: genes associated with a disease
Resource: https://www.ncbi.nlm.nih.gov/gene/about-generif

Genes (200):
ABCA7, ADAM8, ADAR, ADCY7, ADGRE5, AKNA, ALOX5, AP5B1, APBB1IP, ARAP1, ARHGAP25, ARHGAP27, ARHGAP30, ARHGAP4, ARHGAP45, ARHGEF1, ARHGEF2, ARRB2, ATP2A3, BCL3, CARD11, CARMIL2, CCDC69, CCDC88B, CCDC88C,
CD19, CD37, CD4, CD48, CD53, CDC42SE1, CMTR1, CORO1A, CRTC2, CSF2RB, CSK, CTSS, CYTH1, CYTH4, DENND1C, DENND4B, DNM2, DOCK2, DOCK8, DOK3, EFHD2, EHBP1L1, EHD1, ELF4, ELL,
EML3, ETS1, FAM53B, FBRS, FGR, FMNL1, FNBP1, GAK, GBP2, GMIP, GNAI2, GPSM3, GRK2, GRK6, HCK, HCLS1, HELZ2, HLA-A, HLA-B, HLA-DRB1, HLA-E, IKZF1, IL10RA, IL16, IL17RA,
IL21R, IL4R, INPP5D, IRF1, IRF5, ITGAX, JAK3, KDM2A, KIAA0040, KLF13, LAPTM5, LCP1, LCP2, LGALS9, LILRB1, LILRB2, LILRB3, LITAF, LRCH4, LSP1, LY75, LYN, MAN2B1, MAP4K1, MAPKAPK2,
MBD2, MCL1, MGAT1, MKNK2, MLLT6, MOB3A, MX2, MYO1G, MYO9B, NADK, NBEAL2, NCF1, NCF1B, NCF1C, NCF2, NCKAP1L, NFKB1, NFKB2, NLRC5, NOD2, NRROS, NUP210, OAS2, OGFR, PACS1,
PARP10, PARVG, PIK3AP1, PIK3CD, PIK3R5, PILRA, PLCB2, PLEKHA2, PPM1M, PPP1R18, PPP6R1, PRKCD, PRMT2IP, PSD4, PTK2B, PTPN6, PTPRC, RAB35, RAC2, RAPGEF1, RASAL3, RASGRP2, RASSF5, RELB, RELT,
RFTN1, RHOG, RIN3, RNF19B, RPS6KA1, RUNX3, SASH3, SBNO2, SEPTIN9, SH3BP1, SIPA1, SMAP2, SP140, SPI1, STAT5A, STAT5B, STAT6, STK4, STK40, STX11, STXBP2, SUN2, SYK, TAGAP, TAP1,
TCIRG1, TEP1, TFEB, TGFB1, THEMIS2, TLN1, TMC6, TMC8, TNFRSF14, TNFRSF1B, TNIP1, TRAF1, TRAPPC10, TRIM22, TRIM25, TYK2, UBALD2, UNC93B1, VASP, VAV1, WAS, WDFY4, WIPF1, XXBAC-BPG246D15.9, ZC3H12A

Gene list: Lymphosarcoma
